Organism: Homo sapiens
Source: Harmonizome dataset DisGeNET Gene-Disease Associations
Set type: disease
Association: gene-disease associations curated from genetic association studies
Measurement: genetic association by data aggregation from genome-wide association and other genetic association studies

Genes (22):
- AGT (angiotensinogen)
- AGTR2 (angiotensin II receptor type 2)
- ALB (albumin)
- ANGPT2 (angiopoietin 2)
- APOE (apolipoprotein E)
- BDNF (brain derived neurotrophic factor)
- CPS1 (carbamoyl-phosphate synthase 1)
- CRP (C-reactive protein)
- CXCL8 (C-X-C motif chemokine ligand 8)
- CYP2D6 (cytochrome P450 family 2 subfamily D member 6 (gene/pseudogene))
- GCH1 (GTP cyclohydrolase 1)
- HLA-A (major histocompatibility complex, class I, A)
- HLA-B (major histocompatibility complex, class I, B)
- HLA-DRB1 (major histocompatibility complex, class II, DR beta 1)
- NCR3 (natural cytotoxicity triggering receptor 3)
- NGF (nerve growth factor)
- NTN1 (netrin 1)
- RBM45 (RNA binding motif protein 45)
- SCN8A (sodium voltage-gated channel alpha subunit 8)
- SCN9A (sodium voltage-gated channel alpha subunit 9)
- TNF (tumor necrosis factor)
- VPS51 (VPS51 subunit of GARP complex)

Gene set: Postherpetic Neuralgia
Link: https://www.disgenet.org/browser/0/1/0/C0032768
